Organism: Schizosaccharomyces pombe
Source: Gene Ontology annotations
Aspect: biological process
Evidence codes: EXP inferred from experiment; IBA biological aspect of ancestor; IEA electronic annotation; IMP mutant phenotype

Genes annotated directly (3):
- klp6 (kinesin-8 family plus-end directed microtubule motor Klp6): involved in, EXP PMID:19037096; IBA; IEA
- klp5 (kinesin-8 family plus-end directed microtubule motor Klp5): involved in, EXP PMID:19037096; IBA
- alp7 (kinetochore-associated protein Alp7): involved in, IMP PMID:25472718

GO term: mitotic chromosome movement towards spindle pole
The cell cycle process in which the directed movement of chromosomes from the center of the spindle towards the spindle poles occurs. This mediates by the shortening of microtubules attached to the chromosomes, during mitosis.
Identifier: GO:0007079
Synonyms: chromosome migration to spindle pole during mitosis; chromosome movement towards spindle pole during mitosis; mitotic chromosome movement to spindle pole; mitotic sister chromosome movement towards spindle pole; sister chromosome movement towards spindle pole during mitosis
Parent terms: is a chromosome movement towards spindle pole; is a mitotic cell cycle process; part of mitotic sister chromatid segregation
